microRNA set: C10orf95
Species: Homo sapiens
Database: miEAA, miRTarBase mature

microRNAs (13):
hsa-miR-6090, hsa-miR-6835-5p, hsa-miR-6824-5p, hsa-miR-4476, hsa-miR-6786-5p, hsa-miR-4787-5p, hsa-miR-939-5p, hsa-miR-6876-5p, hsa-miR-6787-5p, hsa-miR-1908-5p, hsa-miR-1343-5p, hsa-miR-6783-5p, hsa-miR-663a
